Gene set: TG(22:1(13Z)/22:4(7Z,10Z,13Z,16Z)/24:1(15Z))
Species: Homo sapiens
Database: Harmonizome dataset HMDB Metabolites of Enzymes
Link: http://www.hmdb.ca/metabolites/HMDB51766
Set type: metabolite
Association: protein-metabolite associations by manual literature curation
Measurement: association by literature curation

Genes (34):
PNLIPRP2, APOA5, LIPF, PNLIPRP1, APOB, APOC3, DGAT2, LIPC, CETP, LPL, APOE, CEL, APOA4, LIPE, CES1, MGLL, LIPG, PLB1, P4HB, APOA1, SLC27A1, MOGAT2, CPT1B, CPT2, MOGAT1,
PNPLA3, CPT1A, DGAT1, LIPA, MOGAT3, CD36, PNLIP, MTTP, PNPLA4
